# antennal lobe glomerulus DM1

Organism: Drosophila melanogaster
Source: Alliance of Genome Resources curated wild-type expression

Dorso-medial glomerulus of the adult antennal lobe. It lies dorsal to glomerulus DM4 and medial to glomerulus DP1m. It is larger in females than males (Grabe et al, 2016).

Genes expressed here (3):
- caps (capricious): (pupal stage, in situ reporter) PMID:19915565; (pupal stage, immunohistochemistry) PMID:19915565
- Or42b (Odorant receptor 42b): (adult stage, in situ reporter) PMID:16139208; (adult stage, in situ reporter) PMID:16139209
- Or22a (Odorant receptor 22a): (adult stage, in situ reporter) PMID:16139209

Identifier: FBbt:00003975
Synonyms: antennal glomerulus DM1
Parent terms: is a adult olfactory antennal lobe glomerulus
